# slit diaphragm (GO:0036057)

Organism: Mus musculus
Source: miEAA, GO Annotations indirect mature

microRNAs (26):
- mmu-miR-297b-5p
- mmu-miR-297a-5p
- mmu-miR-669c-3p
- mmu-miR-544-5p
- mmu-miR-297c-5p
- mmu-miR-1964-5p
- mmu-miR-3074-2-3p
- mmu-miR-758-3p
- mmu-miR-467f
- mmu-miR-717
- mmu-miR-3097-3p
- mmu-miR-377-3p
- mmu-miR-1929-5p
- mmu-miR-466q
- mmu-miR-466f-3p
- mmu-miR-129-5p
- mmu-miR-223-3p
- mmu-miR-669n
- mmu-miR-592-5p
- mmu-miR-329-3p
- mmu-miR-30e-5p
- mmu-miR-362-3p
- mmu-miR-342-3p
- mmu-miR-3473c
- mmu-miR-136-5p
- mmu-miR-499-5p
